microRNA set: positive regulation of mesenchymal to epithelial transition involved in metanephros morphogenesis (GO:0072108)
Species: Mus musculus
Database: miEAA, GO Annotations indirect mature

microRNAs (9):
- mmu-miR-129-5p
- mmu-miR-1962
- mmu-miR-223-3p
- mmu-miR-335-3p
- mmu-miR-344g-3p
- mmu-miR-3470a
- mmu-miR-485-5p
- mmu-miR-760-3p
- mmu-miR-879-5p
